Gene set: Triple Negative Breast Neoplasms
Species: Homo sapiens
Database: Harmonizome dataset DisGeNET Gene-Disease Associations
Link: https://www.disgenet.org/browser/0/1/0/C3539878
Set type: disease
Association: gene-disease associations curated from genetic association studies
Measurement: genetic association by data aggregation from genome-wide association and other genetic association studies

Genes (1456):
CBX3, CHMP3, CYP7B1, AURKA, L1CAM, DUSP1, RABEP2, ETS1, MAP1LC3B, GGNBP2, FOXO6, BARD1, IMMP2L, ZRANB1, EPOR, GORASP1, IL22, ZNF654, IRF9, PEBP1, JAG1, SLC2A3, CDK8, HAND2, PPP1R2C,
CXCL1, GLI1, RPLP1, MMP17, IFNG, PKN2, PDE7B, TMSB15A, VDAC1, OSM, PIK3CB, CLDN6, GRM1, CDK12, NEK9, CXCL10, FLI1, PTK6, PLIN4, KDM5A, PML, NPM1, ASPM, SMARCD3, FOXM1,
SPA17, ESRP1, CALR, TRIM59, NDUFS4, JAK2, ANXA3, GNL3, SLC4A7, TLR1, AXIN2, HAVCR2, MSLN, GABARAPL1, BTRC, RASA1, BCL6, NUCLEOLIN, AHR, ARR3, PRKD1, BCL2, TFF3, NKX2-1, VHL,
GDE1, FCGR3B, THBS2, CDKN1C, TNFRSF1A, RNF19A, MAOB, TNFSF12-TNFSF13, SARDH, RASAL2, FGFR1, COL9A2, TRIP10, ESR1, CTNNB1, CRISP2, ISL1, TRA2A, ATM, PSMC3IP, CDC7, ITGA5, AP1S3, KNG1, EIF4G1,
TRA, HYAL2, RET, BECN1, MAPK8IP2, HSPG2, CTSS, RAB7B, IDH2, BABAM1, TP73, PDCD1, MMP12, MMP9, ITGA3, TNFRSF9, CCN1, KLK4, SPP1, WASF3, ALPK1, GOT2, FAT1, ITGA9, PTPRA,
E2F2, MTDH, IGF2, CDC37, MKI67, CLTA, CTSD, DOK1, SIN3B, PECAM1, LGALS1, CDK7, LEPR, ATG5, FASLG, MMP14, RAD51AP1, UBR5, DDB2, SET, CIP2A, SATB2, RAB7A, KDR, BIRC5,
GLS, MGP, PTPRZ1, IL2RB, FANCI, LIPG, RUNX1, IRAK1, NRP1, RPS6KA1, DOT1L, MRGPRX3, AGER, HLA-A, PPARG, PARP1, CHST9, KEAP1, FOXC2, SSTR4, IDUA, PRSS55, CBLL2, TFEB, PIMREG,
AIMP2, VIM, TBXA2R, SIRT1, GGCX, TICAM2, EDIL3, RNASE3, CLDN3, SLC22A23, HDAC3, FLT4, HAS3, SMR3B, DCTN6, KDM2A, BRS3, VGLL4, RUNX2, CRYZ, GPS1, CCT3, KDM6A, MAFK, ERBB2,
NOS3, WNT1, CCDC54, ST6GAL1, PROCR, EIF4A2, SST, SOD3, PRICKLE1, STMN1, CLDN1, SRD5A1, TNS3, EP300, SLC16A3, MAP3K21, PDGFRB, HPGDS, IL15, PTPN22, RPTOR, IL6, PADI1, TF, CXADR,
CDH11, CADM1, ERO1A, FZD4, CSRP3, DENR, VTCN1, SLC27A4, IL19, DIABLO, CDC42, AZGP1, API5, TACC3, EIF4B, PRRX1, ECT2, ADAM10, STAT3, LATS1, TBC1D9, SLC1A5, BMAL1, LAMA4, BBC3,
GBP1, TRIM13, PTP4A3, EIF2AK3, FAM20C, CRK, GSR, MYLK, SPPL3, WWC1, NUP98, ELK1, NFIB, WARS1, CTSB, NR0B2, XRCC2, XRCC1, CASP3, SOCS3, ISG15, CRB3, KLF5, NOS2, IL1B,
PKD1, DCDC2, TET1, PAX5, MCAT, PPIG, LPAR1, JAK1, LOXL2, PRKAB1, BCAP31, SEPHS2, NCAPG, PCNA, ULK1, TMED7-TICAM2, IGF1, FSIP1, TLN1, RAD51, RECQL5, TBK1, ENY2, DCAF1, PRRX2,
MCTS1, ENAH, PGR, ZNF469, NOL3, PPM1D, CXCL12, STAT1, RACK1, SQSTM1, ANKRD30A, EZH2, DEDD, NONO, GATA3, NRF1, PTGS2, ABCC10, KISS1R, CFB, ASRGL1, MFGE8, SLC5A1, TGFB2, BAP1,
COPS5, CILK1, ANKLE1, PSMB5, BHLHE40, C1QBP, EPHA10, HCLS1, MSH6, SOX8, LILRB1, SLPI, RGS3, GDF11, TIMP1, ETV1, DAAM1, REST, SMAD2, ZEB1, BCAT1, ACVR1B, ERBB4, ILRUN, CUL1,
TNKS2, MAP1LC3A, MAP2K4, APRT, PHGDH, GSTP1, ARHGAP24, PTPN11, SPG7, MOK, NGF, HEATR6, CLDN7, CHRNA4, SULT1A1, CDH1, LNPK, TM4SF1, ABCG2, SLC22A17, MS4A1, DCN, TGFB1, NAPSA, CCND2,
HOXC8, EYA3, DLK2, SYK, ANKRD1, COMP, SRSF3, CCN5, SIGLEC7, MCM3AP, PLXNA1, PIN1, MYC, NUSAP1, BRD3, DPYSL3, GTF2H1, CNR2, FBXO5, CD163, GAS1, PFN1, NEK2, FABP5, HNRNPK,
HOXC6, KDM2B, PEX14, PLCB2, FOSB, LAPTM4B, BRD2, CXCL16, CYGB, WIF1, MTA2, ANXA5, PVR, DKK2, KDM4B, MPEG1, KHSRP, ACSL4, IGF2BP3, SETD2, ORAI1, S100A4, MET, AKT2, ESRRB,
SCGB3A1, CDH2, SENP2, UBASH3B, ADRA2B, ERBB3, IL10, ADRA1A, CLU, SELE, VCAM1, ROR1, FMR1, NFKB1, MST1R, SRGN, MAP3K2, CDCA4, IFIT2, CDCP1, IGF2BP2, LY75-CD302, MTBP, OLFM4, PIWIL1,
KLF4, MAP2K1, TXNRD1, CTLA4, RFC3, NR1I2, SPAG5, GOPC, GDF10, USP39, KLK5, NR3C1, F2RL2, TACSTD2, JMY, TOP2A, SIDT1, MTA1, PSAT1, BRD4, PPL, RPS6KB1, ANTXR1, DDX5, SLC6A3,
NOTCH4, CXCR2, C1D, AMPD1, ACKR3, FOXF2, EPAS1, GHRHR, GRAP2, DCLK3, NTRK1, STK40, MATN1, BCL2L12, BAG2, CDKN1B, FKBP4, UVRAG, MTOR, BIRC3, PELP1, TRPV2, SETBP1, TFPI2, LDLR,
PTPN2, RNF8, ADSL, CDK11B, FANCD2, EIF4E, PSMD14, ADIPOQ, BCL10, ZFX, CIB1, ENPP1, KDM1A, IGF1R, SMN2, TFCP2L1, OPN1LW, CLK2, VAC14, CCR7, DNM2, PAEP, TP53, APP, LOXL4,
GPR151, MAPK8, TACR1, THRB, LASP1, SOAT1, ADAM17, PLAUR, FZD1, RPE65, MRE11, NISCH, FBLIM1, GUCY2D, DEPTOR, XBP1, TSPO, C16orf82, GRK3, SEMA3A, FGFR2, MYCBP, ABCA9, MED1, BCL2A1,
RARA, SPHK1, CHUK, ACACA, PSIP1, CTAG1A, VASH2, MKNK1, PIP, NES, ST14, AKR1C3, KL, TNFSF10, TNFRSF13B, PIK3R1, SKP2, RICTOR, KLRB1, ZNRD2, ITGA11, PIK3CD, SASH1, FANCM, SPATA2,
CYP19A1, DUSP6, ALB, SMG1, OTUD4, BMI1, KLRK1, HIF1A, TOX3, EPHB2, TNFRSF12A, BRCC3, PLIN1, VPS51, TMPRSS6, JUND, IFI27, CMA1, SERPINE1, TNMD, SARNP, CEMIP, MUC16, MYB, PARD3,
ALX3, PARVA, RNF34, NDUFS7, PLK1, MAGEA2, TIMP2, BNIP3L, SMARCA4, PDPN, EPCAM, PRKAA1, CCDC8, EDNRA, RIPK2, PRDX2, ABCG1, TWIST1, ID4, SLC25A16, WNT5A, GRPR, DCTN4, PEA15, BCL3,
ICAM1, PRDM13, NGFR, SERPINF1, SLC11A2, SLFN12, SLC9A1, ELOVL1, FABP7, KDM8, SLN, SAFB, SFRP1, CD8A, MRGPRX4, IRF1, ALDH1A1, TRPC1, PIM1, CA9, RAB25, HDAC6, HGF, NR5A1, CREB3L1,
RPA1, PRRT2, FZD7, IL1RAP, KIT, CDK6, GNRHR, LPIN1, NANOG, NUDT18, GPR42, ITGAV, KHDRBS1, CORO1C, RRM1, DAXX, GRB7, HPS5, MUL1, SYT1, GABRA3, LGR5, HPSE, ELMO1, TGFA,
ITGA6, KDM5B, CRTC1, SOX5, UBAP2, HBG1, HSP90AA1, CKAP4, TIPIN, NR1D1, GSK3B, FZD5, KCNMB2, TXNRD2, CAPN1, EEF2K, MSC, GMNN, CRYAB, PTEN, POR, TXNIP, DBP, WNT10B, ARHGEF28,
GTSE1, PTPN7, EGFR, IL18, FOLR1, CXCL8, PCBP4, NTS, SLC22A3, CREBBP, TDO2, KRAS, BHLHE41, PCGF2, PRKAA2, TKT, CCN6, PTK2, IL18R1, SPAG9, UBR7, CCL5, ANGPT2, CDC27, MSI1,
BRCA2, BNIP3, KIFC1, GNRH1, CTSL, NR1I3, CDC25B, FOXE3, TFRC, SMAD7, MCAM, COL11A2, AR, TNNT1, TUFT1, GRK5, PTK7, MED12, BCAR1, HSPA5, CCNB1, EGR1, WBP2, DHX37, SNAI2,
CT83, LRPPRC, FN1, FTH1, TNFAIP3, EI24, ST8SIA1, DMRT1, OXER1, CD68, FIG4, AHSA1, COMT, LONP1, BTG2, GABRP, PRKCB, GAS6, RASGRF2, MDM2, CFL1, KIF4A, XIAP, SPZ1, TLR9,
ARID1B, LRRC26, SMS, CRMP1, DHCR24, SCN8A, TGFBR3, RAC2, BLTP2, SLC67A1, NCOA3, GPNMB, SUV39H1, TNF, FOXO1, STAR, NAMPT, FHOD1, ISYNA1, DNM1L, EEF1A2, CCT4, SSBP1, THBS1, FABP4,
CDK1, LRP8, CP, SRL, MTHFR, P4HA1, ESR2, WNT3, TNFSF12, AQP4, RAB1A, FOXP2, NLRX1, IFNB1, IL6ST, GPRC6A, SESN2, FOXA1, CD24, CDC20, FOS, SERPINB2, ABCB1, SPRY1, SMARCA1,
PTN, EDN1, SLCO6A1, CXCR4, HSF1, FCGR3A, CENPK, TMED7, SOCS1, PRF1, CHEK1, CRABP1, CPA4, RALBP1, MXD1, DUSP4, FZD8, RPS6KA3, ING2, SYNPO2, HMGA1, MAPK9, CXCR6, IL16, PRKN,
JMJD6, ITGAX, CHPT1, TBCE, DDR2, TNIK, CASP8, PTPN3, DOCK1, LDHA, RAD51B, IL2RG, PRDX5, ANXA6, SDC1, BTG3, GJA1, PRKD2, MBD2, SOD2, AGFG1, EPO, YBX1, WEE1, SGSM3,
PRMT1, RPL39, LPA, HOXD13, SMYD2, GPR161, MMP10, ITK, KIF11, HDAC9, SMUG1, ARID1A, SPOP, RAB1B, PMAIP1, MRGPRX1, FAM171A1, ADRB2, NT5E, ADAM33, SEPTIN4, MMP7, COTL1, GINS2, NOC2L,
BTN3A2, CCNG1, POLD1, USP2, STING1, SDS, TLE3, NOD1, RSRC2, NTSR1, BCCIP, HORMAD1, HMGA2, ANXA1, HNRNPM, NR3C2, LRP1, RASSF1, RIPK1, MORC2, KISS1, ARHGAP18, EGF, RNF103-CHMP3, CHI3L1,
BAG3, COL9A1, MAP3K7, IL17A, NOTCH1, DLL4, TNKS, CAD, RGS20, RXRA, SLC2A1, TMEM88, EBI3, LGALS3, BID, ITGB3, FOXC1, GZMB, CFI, WARS2, RASGRP1, F2RL1, DIAPH3, TEX9, ATR,
KLRC4-KLRK1, CLEC2D, CD44, ABL1, CASR, PTTG1, ATG9A, PIWIL4, FLT1, AXL, SOX4, MAPK14, CRAMP1, VEGFA, TNK2, FASN, HBG2, ACVR1, LRP5, ACTB, TLE1, PADI4, HES1, HDAC8, ESRRA,
APEX1, BDNF, PROM1, BAD, PDLIM2, CALML3, CDK9, LPAR2, HSPA4, MYOF, PDCD4, EPSTI1, POU5F1, CHEK2, POU3F3, GPER1, PRKAR1A, SMAD3, ATF4, ERCC2, LDHB, NFATC3, JPT2, SRSF2, KIF15,
KRT14, KIF14, WT1, NCR3LG1, MUC1, FOLR2, PTPA, EPHA1, CEACAM5, ISG20, INPP4B, LEP, MMP11, GREM1, XRCC4, SLC16A1, TRIM29, UTRN, PDGFRA, MMP13, PDLIM4, MAP3K11, VEZF1, SPANXB1, MZF1,
CERT1, ZNF326, MERTK, RIT1, KAT5, TMSB15B, NEDD4L, XRCC3, HDAC1, CXCL9, NEDD4, ITCH, BMS1, G6PD, ADAM12, ANP32E, THY1, CXCL13, CHMP2B, CCL2, MUC4, BSG, FZD6, NOTCH3, CCND1,
HGS, PPARA, ATAD2, SFRP2, SPDYA, ANKRD36B, SOX2, FBXW7, PDCD1LG2, MECOM, BCL11A, OC90, SIRT5, SMC1A, CD5L, RBM3, FGF2, CTNND1, SIAH1, IDH1, ALDH1A3, TRPC4, TPX2, AKT3, BRIP1,
MMP1, NHERF1, RAB6A, SLC7A11, CXCL5, TUG1, AHNAK, PTK2B, RAB5A, UBE2B, EZR, EPHA3, CCNG2, CCS, ARRB1, CEBPB, ROS1, RASGRF1, CCR5, RELA, LAG3, HTR7, BAX, RARRES1, ADAR,
CCAR1, RAF1, FPR1, TUSC2, FOXO4, SEMG1, EREG, CANX, TARDBP, SMAD4, ST3GAL6, PAG1, PIK3CA, SH3GL1, CDC25C, FOXP3, KLK1, PTPN12, NCAPD2, CDK4, COL4A2, RGMA, TAB1, TARBP2, GLRX3,
DHX40, ATN1, PFDN5, SKA1, PLCD1, SOX10, NFKB2, HLA-C, WNK2, NOTCH2, TBX21, MMP2, TEAD1, BAK1, CYBB, AURKB, SNCG, GSTK1, GTF2H4, CMPK1, FANCF, MT-CYB, DDX43, TTF1, KRT20,
IDO1, CUX1, CD69, PIK3CG, PITX2, BRD9, WWTR1, RCOR1, SCYL1, ZEB2, NFE2L2, NR4A1, DVL1, JAG2, CHD4, AKT1, CDCA7, RAB27A, CTAG1B, UIMC1, CDK2, NEU1, JUNB, TAFAZZIN, MAPK3,
DAP, ZSCAN1, IL2RA, MAP2K7, MAPK13, PRDM14, TAC1, EIF4EBP1, UQCRFS1, LIN9, OGG1, SFPQ, CDK19, MTMR3, FGFR3, UBA1, TNFRSF1B, CDK13, ERN1, PIK3R3, SPIN1, GCLM, IGFBP3, INF2, DNMT3A,
NSD2, SCUBE2, MELK, MTG1, S100A8, KRT17, PCDHGB7, GLCE, AXIN1, CSPG4, RAC1, ITGB1, PRKD3, IL17F, TP53BP1, WWOX, EFEMP1, ESM1, CAT, GFPT1, NLRP3, TP63, SMURF2, DDR1, E2F6,
BCL2L1, CDH13, PALB2, ARF1, COL9A3, DKK1, RARB, SLC2A2, BRMS1, ABCB6, ATG7, FOSL1, EPHB6, H2AX, POLDIP2, FSCN1, NEURL1, CDKN2B, NR2C2, ABCC1, CYP24A1, CASP9, OBP2A, CENPU, MAP2K5,
LPAR3, B3GNT3, FA2H, IL2, BIRC2, MT-CO2, SLC52A1, TMOD1, CPEB2, CLK1, HIC1, NUP62, TYMS, ALCAM, TNFRSF10B, ELAVL2, MSH3, RECQL, DPYD, ARRDC3, PTPRC, SERPINA1, MMAB, CENPA, EGLN2,
SIN3A, ANXA2, GAPDH, KDM4C, F11R, TYMP, BRCA1, ITGB4, PTPN6, DEPDC1, SRC, CCNE1, MSH2, LIMK1, SIK2, PAK4, CCK, DNER, TRPC3, G3BP2, IMP3, PDIK1L, PSMD9, SETD1A, E2F1,
LCN2, DYRK2, DHDDS, ELK3, POLE, GHRH, SPARC, NEDD9, IKBKE, TRIML2, MTTP, SNCA, CYP2C19, BCL2L14, RPS6KA2, APC, MGMT, AQP3, TRIB3, PGF, CHGB, MESD, SKI, LRP6, ADORA2B,
WNK1, SAA1, PKD2, CYLD, XPC, SLC16A4, MAT2B, SLC2A5, DHODH, ELOVL5, RHOA, VDR, SNAI1, UCN, DAPK2, XPO1, DICER1, CNOT9, FXR1, CD274, FERD3L, LGALS9, MAPK1, TIMM8A, NECTIN4,
ARSA, RAD51D, CCNE2, POLR2A, KRT5, NRP2, LMNA, EIF5A2, ARF6, RND1, KCNH4, LIN28A, HBEGF, ATXN1, PTPRF, LRG1, DROSHA, ERCC1, PKM, TXN, DHRS3, KIN, TCF3, TBX1, RMDN2,
SMN1, MVP, YAP1, FOXO3, ARHGEF2, RASA4, TINAGL1, CDKN2A, PRL, SIX2, F3, WNT3A, JUN, ABCA1, ARHGAP1, TNFRSF11B, IL15RA, FLNA, GFRA1, LGALS8, CD82, PSD4, KIF22, KLB, CAV1,
BABAM2, TMEM17, RAPGEF3, GJB2, MFAP1, SDCBP, SAA2, FANCA, LIFR, ATAD5, PRKCA, MAPK7, TPH1, CADM4, DNMT1, NQO1, NOS1, LGR6, EPHA2, PCSK5, DSC1, MAS1, STUB1, GABPA, MCOLN1,
COL18A1, MDM4, LY75, NTF3, TTK, LTB4R2, ABCC4, H2BC12, GHR, TLR5, ERCC4, KCNH8, HP, ERCC6L, MCL1, DEK, SLC25A1, RASSF6, BRD7, FOLH1, FGFBP1, CD47, ADAM8, RPAIN, NRIP1,
EFNA4, RPS27, UCHL3, GADD45A, LZTS1, AQP5
